negative regulation of seed maturation
Arabidopsis thaliana, Gene Ontology annotations

Any process that stops, prevents or reduces the frequency, rate or extent of seed maturation.

Identifier: GO:2000692
Parent terms: is a negative regulation of developmental process; is a negative regulation of multicellular organismal process; is a regulation of seed maturation; is a negative regulation of reproductive process
Regulates: negatively regulates seed maturation
Aspect: biological process
Evidence codes: IMP mutant phenotype

Genes annotated directly (2):
- AGL15 (AGAMOUS-like 15): involved in, IMP PMID:12226488
- MYB118 (myb domain protein 118): acts upstream of or within, IMP PMID:25194028
